Organism: Candida albicans SC5314
Source: Gene Ontology annotations
Aspect: molecular function
Evidence codes: IBA biological aspect of ancestor

Genes annotated directly: enables, IBA (4):
CAALFM_C209500WA SMM1 CAALFM_C202420CA DUS4

GO term: tRNA dihydrouridine synthase activity
Catalysis of the reaction: a 5,6-dihydrouridine in tRNA + NAD(P)+ = a uridine in tRNA + H+ + NAD(P)H.
Identifier: GO:0017150
Parent terms: is a RNA dihydrouridine synthase activity; is a catalytic activity, acting on a tRNA
